# diabetic neuropathy

Organism: Mus musculus
Source: miEAA, MNDR mature

microRNAs (20):
mmu-let-7f-5p, mmu-let-7g-5p, mmu-let-7i-5p, mmu-miR-103-3p, mmu-miR-107-3p, mmu-miR-130a-3p, mmu-miR-138-5p, mmu-miR-146a-5p, mmu-miR-149-3p, mmu-miR-16-5p, mmu-miR-191-5p, mmu-miR-27a-3p, mmu-miR-27b-3p, mmu-miR-29a-3p, mmu-miR-30a-5p, mmu-miR-30b-5p, mmu-miR-338-3p, mmu-miR-341-5p, mmu-miR-34a-5p, mmu-miR-466i-5p
